# G-protein beta/gamma-subunit complex

Organism: Homo sapiens
Source: Gene Ontology annotations
Aspect: cellular component
Evidence codes: IEA electronic annotation

The heterodimer formed by the beta and gamma subunits of a heterotrimeric G protein, which dissociates from the alpha subunit upon guanine nuclotide exchange.

Genes annotated directly (2):
- GNG5 (G protein subunit gamma 5): part of, IEA
- PLCB2 (phospholipase C beta 2): part of, IEA

Identifier: GO:0031680
Synonyms: G-beta/G-gamma complex
Parent terms: is a protein-containing complex; part of cytoplasm
